Phenotype: abnormal mitotic cell cycle arrest in response to nitrogen starvation
Species: Schizosaccharomyces pombe
Database: PomBase single-locus phenotype annotations
Description: A cellular process phenotype in which mitotic cell cycle arrest in response to nitrogen starvation, which normally occurs in G1 phase, is abnormal.
Identifier: FYPO:0000710
Synonyms: abnormal mitotic cell cycle arrest in response to nitrogen depletion; abnormal mitotic cell cycle arrest in response to nitrogen deprivation
Parent terms: is a regulation phenotype; is a abnormal cellular response to nitrogen starvation; is a abnormal occurrence of normal mitotic cell cycle arrest
Child terms with annotated genes: decreased cell cycle arrest in mitotic G1 phase in response to nitrogen starvation (56); abnormal cell cycle arrest at mitotic G2/M phase transition during nitrogen starvation (13); abolished cell cycle arrest in mitotic G1 phase in response to nitrogen starvation (11)

Genes whose perturbation gives this phenotype (6):
- isp6 (vacuolar serine protease Isp6): isp6delta (deletion, Flow cytometry data) PMID:16550352
- plo1 (Polo kinase Plo1): plo1-1 (amino_acid_mutation, Not assayed or wild type, microscopy) PMID:19417002
- ptc4 (mitochondrial serine/threonine protein phosphatase PP2C catalytic subunit Ptc4): ptc4+ (wild_type, Overexpression, Flow cytometry data) PMID:10436019
- tor1 (TORC2 serine/threonine protein kinase Tor1): tor1delta (deletion, Flow cytometry data) PMID:11096119
- wee1 (protein kinase Wee1): wee1-50 (amino_acid_mutation, Not assayed or wild type, microscopy) PMID:19417002
- wis1 (mitogen-activated protein kinase kinase Wis1): wis1delta (deletion, Flow cytometry data) PMID:9135083

Further genes annotated to more specific terms (65):
cdr1 nuc2 erh1 rcd1 reb1 tip41 lsg1 rgs1 ssp2 ste11 atg7 pcr1 ypt5 tsc2 cdr2 end4 ksg1 vam6 rep2 fkh2 pyp2 cek1 cgs2 zfs1 tif211
pas1 fhl1 pcf2 pop1 fnx1 tsc1 prr1 pmp1 wsp1 gad8 igo1 pop2 mcs4 ppk18 tor2 vps11 gaf1 rum1 fkh1 gcn2 srw1 pcf1 mei4 sty1 snf21
cpc2 win1 atg11 par1 atf1 pmk1 lsk1 puc1 wis4 pat1 sal3 lsc1 atf21 srk1 ste13
